# negative regulation of neurofibrillary tangle assembly

Organism: Rattus norvegicus
Source: Gene Ontology annotations
Aspect: biological process
Evidence codes: IEA electronic annotation; ISO sequence orthology

Any process that stops, prevents or reduces the frequency, rate or extent of neurofibrillary tangle assembly.

Genes annotated directly (3):
- Mir219-2 (microRNA 219-2): acts upstream of, ISO
- Mir219a1 (microRNA 219a-1): acts upstream of, ISO
- Sorl1 (sortilin related receptor 1): involved in, IEA; ISO

Identifier: GO:1902997
Synonyms: down regulation of neurofibrillary tangle assembly; down regulation of neurofibrillary tangle formation; down-regulation of neurofibrillary tangle assembly; down-regulation of neurofibrillary tangle formation; downregulation of neurofibrillary tangle assembly; downregulation of neurofibrillary tangle formation
Parent terms: is a negative regulation of inclusion body assembly; is a regulation of neurofibrillary tangle assembly
Regulates: negatively regulates neurofibrillary tangle assembly
